# ZSCAN20 (zinc finger and SCAN domain containing 20)

Organism: Homo sapiens
Source: ChEA3 tissue library, lung
Content: genes co-expressed with the factor in samples of this tissue

Co-expressed genes (300):
PHF6, RP11-467J12.3, OR5D3, USP9YP35, KRTAP19-11P, BRK1P2, RPS28P1, CIAO2AP1, RPL37P21, CRYGGP, RP11-346K17.3, RP13-577H12.3, NDUFB2P1, RP11-332E19.1, RP11-528A4.3, RP11-218E15.1, RPL30P9, RP5-1033K19.2, RP11-321E2.7, RP11-285A15.1, TGIF2LY, RP11-421N10.1, AC083760.1, RP11-58H15.3, ZNF736P8Y,
MTCO1P43, RP11-485B17.10, DPRXP7, MTATP6P14, KRTAP19-8, OR4A44P, OR8S21P, AC132479.4, RP11-707M1.7, RP11-684B20.1, OR10Q2P, RP11-136I13.2, TCEA1P1, SFPQP1, RBMY1A3P, CASP1P1, RP1-92C4.1, RP11-511B23.4, FAM90A16, TOMM22P5, POLR3KP1, CEACAMP4, TBC1D3P4, OR8H3, TAAR4P,
OR5AC2, RP4-800G7.3, SSX9P, CCNJP1, RANP7, CCNG2P1, OR5AN1, OR5D18, DPPA5P2, UBE2WP1, PRR32, RP5-1108M17.5, MTND2P7, RP11-281O15.2, RP3-508D13.1, H1-8, KRTAP10-11, CDRT15P10, DEFB121, CTC-451A6.5, RP3-425C14.7, RP11-15D14.1, HNRNPA3P13, RAF1P1, MTND4P3,
CDY3P, RP1-180M12.1, OR2H4P, CTD-2183H9.7, PCMTD1P1, PGAM1P1, AC009237.5, RFPL4AP7, NIPA2P5, RPUSD4, CTC-436K13.4, OR4C4P, TUBB8P5, RP11-119H12.4, AC062016.1, KRTAP4-3, RP11-119H12.1, RP11-46D6.4, RP11-323C15.1, OR10A5, OR6Y1, RP11-74D3.2, IMMP1LP1, RP11-578F21.2, RP11-504E21.1,
RP11-294C11.10, OR1F12P, RP11-231I13.2, MED15P5, RP11-113D19.9, RP1-95L4.2, TRIM53CP, AC006026.1, OR7E145P, RP11-561N12.8, RP11-144M17.1, PRAMEF11, CTC-320C6.1, AC011515.2, USP9YP14, RPL30P3, RP11-747I9.1, ENO1P3, RP3-378P9.2, AC008264.4, FAM90A23, KRTAP10-10, OR5J2, UTS2, OR8B12,
IFNA21, RBMY2TP, OR4A21P, RP11-347H15.1, IGLON5, OR8F1P, COPS8P3, CDC42P5, RPS7P6, RP11-126D17.1, LYPLA2P3, RP4-700A9.1, MYF6, AC093166.2, HMGB1P30, RPS17P15, OR7C1, CTD-2516K3.3, VSX2, ZNF705CP, RP11-986E7.2, RP11-592H6.3, CTC-523E23.10, RP11-386B1.1, SERPINA13P,
RP11-41L14.1, RPL7P28, GOT1L1, OR51F1, NACAP5, USP9YP13, RP11-209D20.2, RP13-313G19.2, OR13C6P, RP13-619I2.2, UBE2D3P1, RP11-698E18.1, CTC-394G3.2, NKAIN3, PRAMEF2, MGAT2P1, PRELID3BP6, OR7E33P, THAP9, RP11-502M1.1, CTD-2015B23.2, RP11-358L22.2, TMEM167AP1, VDAC2P1, PGCKA1,
RP11-349G13.3, RP11-14K2.1, RGPD3, ADIPOR1P1, NSUN3, OR7E106P, MRGPRX3, RPL3P11, OR1E1, USP17L13, BEND3P2, ACTG1P13, WHRN, HNRNPA3P5, AC016908.1, AC002366.3, RPS20P10, RP11-198M15.1, RP11-203F10.1, RP11-301G19.2, RP11-1072N2.2, KATNBL1P1, RP11-46I1.2, HSPD1P15, PCF11,
AC019129.1, PHB1P18, SIGLEC20P, RPS20P21, OR4F17, IHO1, RP1-197J16.2, SLC35D1, TMEM51, RGPD4, LTB4R2, FITM2, RP11-114H24.2, NSMCE1, NDUFA7, HSFY3P, RP1-303A1.1, RP11-691N7.6, AC069213.4, CYP4F27P, CORO6, RP4-591B8.2, RP11-458F8.1, RP11-157L10.1, ART2BP,
MMD2, THAP12P2, RPL5P2, AC005176.2, PMPCA, AC012314.19, PIEZO1P2, EI24, HMGB4, OR2A13P, RP11-572P18.2, TP53AIP1, AC005786.3, TRAM1L1, TBPL2, CCZ1, ABCG5, VCF1, ABC12-47964100C23.1, PPY2P, RPL23AP38, AC133141.1, ELOVL5, RBMXP4, MARK2P6,
AP006285.1, AP006285.2, TM9SF1, CH17-164J11.1, SLC2A13P1, MTCO3P38, HDAC1P1, CTD-2336O2.2, TSEN2, RPL7AP31, USP9YP2, RPS5P3, RP11-383G6.4, CLUHP11, RP11-38O14.5, RP11-157G21.2, OR2V1, SPDYE9, RP1-136J15.5, CTC-512J14.7, GHC-1077H7.2, MTND2P13, TCEA2, RP11-432F4.2, SPDYE11,
GNG4, FOXF1, BTF3P10, RGPD8, DGKA, RP11-758H6.1, RP11-126O22.10, RP11-25J3.2, NOBOX, SLC17A2, HDGFL1, QPCTL, RP11-339F13.2, KRTAP19-1, OFD1P8Y, RP11-546B8.6, MARK2P9, MRGPRX2, ZNF587P1, SNX19P1, PSAT1P2, RP1-253B10.2, KLF14, SPDYE10, VN1R38P
